Organism: Homo sapiens
Source: MSigDB 2026.2.Hs, Human Phenotype Ontology

Members (5):
IRF1, ITPR3, PIK3CG, SASH3, TCF3

Gene set: HP_ABNORMAL_CD8_TEMRA_T_CELL_PROPORTION
Abnormal CD8+ TEMRA T cell proportion. An abnormal proportion of CD8-positive, alpha-beta effector memory RA TEMRA T cells compared to the total number of T cells in the blood. These cells have the phenotype CD45RA-positive, CD45RO-negative, and CCR7-negative. []
Exact source: HP:0020177
